# PD004301

Organism: Homo sapiens
Source: Probes & Drugs

Targets (7):
- CLK2 (CDC like kinase 2): biochemical pActivity 5.5
- CLK4 (CDC like kinase 4): biochemical pActivity 6.1
- CSF1R (colony stimulating factor 1 receptor): biochemical pActivity 5.7
- CSNK1D (casein kinase 1 delta): biochemical pActivity 6.9
- IRAK1 (interleukin 1 receptor associated kinase 1): biochemical pActivity 6.4
- IRAK4 (interleukin 1 receptor associated kinase 4): biochemical pActivity 8.92
- MAP4K4 (mitogen-activated protein kinase kinase kinase kinase 4): biochemical pActivity 5.3
